Disease: Imagawa-Matsumoto Syndrome
Species: Rattus norvegicus
Database: Rat Genome Database disease ontology annotations
Description: A disease characterized by variable pre- and postnatal overgrowth; dysmorphic features including postnatal macrocephaly, prominent forehead, round face, hypertelorism, downslanting palpebral fissures, and low and broad nasal bridge; and variable musculoskeletal abnormalities.
Identifier: DOID:9001800
Synonyms: IMMAS; SUZ12-RELATED CONDITION; SUZ12-RELATED DISORDERS
Parent terms: is a Neurodevelopmental Disorders; is a Musculoskeletal Abnormalities
Evidence codes: ISO sequence orthology

Genes annotated directly (1):
- Suz12 (SUZ12 polycomb repressive complex 2 subunit): ISO from OMIM; ISO from ClinVar PMID:25741868
